# ifngamma

Organism: Homo sapiens
Source: Harmonizome dataset GeneRIF Biological Term Annotations
Set type: biological term
Association: gene-biological term associations from literature-supported statements describing functions of genes
Measurement: association by literature curation

Genes (404):
MICA, CXCL8, AZU1, BBC3, PDPN, DST, IL18, TLR4, KLRB1, ICAM1, CD44, TLR9, CD274, ABCA1, PLA2G4C, EBAG9, IFNA1, TBX21, ATF3, PTN, IL2RA, IL15, BCL2, CD28, B3GAT1,
DNMT3A, IGF1, IL13RA2, ESR1, NCR2, CD48, PTGS2, NFE2, GAGE7, IL13, ERBB2, IFNA10, EIF2AK4, IL27, RUNX3, IL24, IFNG-AS1, IRGM, IL17A, PTPN2, IFNL1, SRF, IFNB1, CCL26, IL1A,
CD69, CXCR3, IFNA8, ZFP36, IRF2, BRAF, NEWENTRY, CD247, CCL23, CXCL16, PLA2G2D, FUCA2, IFNGR2, DAPK1, IFNGR1, SLC46A1, TERT, TNFRSF8, SLC9A3, PIK3CG, PCK1, MAPK1, S100A7, IL4R, TNFSF10,
TMSB4X, IL12B, MIR181B1, CAMP, APOL2, CD40LG, SMAD1, FXN, GH1, EIF2AK2, BTLA, TXK, RIGI, IL16, NOS2, CD74, PIM1, CDH5, PTPRO, AMOTL1, PRKG1, PLA2G4A, IDO1, CTSD, MIR26A1,
MIR29A, F3, MIRLET7A1, CSF1, CCL22, PTPN6, IL12RB1, PDCD1, ANXA2, PTPRN, FCGR2A, MMP9, CDK2, FN1, XPO1, APP, LCN2, CIITA, IL18R1, CCR5, IL11, EDA, LRRK2, INHBA, CCL3,
CXCL12, MIF, HMBOX1, FOXP3, STAT5A, TRG, IRF8, CYTIP, CX3CL1, PRF1, LTA, CCL7, IL15RA, KCNMB4, TNFRSF13C, CCL5, SNCA, SLC26A3, KCNMA1, IL6, FCGRT, VEGFA, RAC1, HLX, KRAS,
P2RX4, PLA2G6, TRAF6, BIRC3, FASLG, CTLA4, CSF3R, TGFBR2, IL7, STAT6, PIM3, HAMP, CXCR2, MIRLET7I, LEP, CXCL10, CD244, IL23A, IL10, IRF7, PVR, TP53, FYN, SLAMF1, EGFR,
PML, CD1B, NCAM1, KCNMB2, CFI, SPI1, MBP, NR1H3, MTOR, TGM2, MYLK, ITGB1, IL4, BAX, FLT1, IL36G, HLA-A, PROX1, F2RL1, PPARA, TLR3, FDPS, SH2D1A, CDKN1A, IL33,
BRCA1, PRKCZ, TNFSF15, FAS, IL18BP, EOMES, IL1RN, LYNX1, SLC26A6, SMURF1, PRKAB1, TAP2, HAVCR2, CFLAR, IFN1@, NT5E, MIR132, SET, CD70, MMP1, SPP1, SAMHD1, LOXL4, CD86, CCND1,
CCNA2, POU2F1, IL1B, CD38, FLT4, ITGA1, PTX3, PIM2, DKK1, DCSTAMP, THPO, SLAMF6, AICDA, GZMB, NR1H4, AIM2, MIR146A, TLR7, KLRK1, NFKBIZ, CXCL9, FCGR3B, LAIR1, MAPK3, HLA-G,
CD8B, HLA-DQB1, TGFB1, TXN, PDGFRA, CD46, SP1, RARB, CD200, ANXA5, SLC25A1, TAP1, SH2D1B, SMAD2, E2F1, NPM1, MKNK1, PTPN11, STAT3, CDH1, IL18RAP, MMP2, IL22, CREB1, CTNNB1,
HTRA1, ICOSLG, TLR8, CD1A, CCN2, CARM1, PRKCD, TGFA, CXCR4, JAK1, CREBBP, IL2, PDCD1LG2, SLC39A8, CD80, NCR1, PPARG, IRF3, THBD, IRF1, MIR409, CD40, CLEC2D, ZBTB7B, FLT3LG,
PTGDR2, FCGR3A, CXCL11, FCGR2B, CD8A, SMARCA4, NFKB1, SP3, TNF, RUNX1, HLA-E, CD4, CCL2, SLPI, IDO2, CTSS, TAC1, CFB, SOCS1, MYD88, ETV6, PIAS4, TLR2, SH3BP2, IFNG,
ENTPD1, TSLP, CRTAM, SMARCA2, KLRD1, FUCA1, ADORA3, SLC9A2, CRP, TRIM22, C4A, VEGFC, CADM1, CCL17, KAT5, KLRC1, IL12A, RELA, MIR155, NOS1, MIR24-1, SOCS3, MKNK2, TNFSF18, HIF1A,
LY96, SMAD3, JAK2, IL9R, RC3H1, BCL2L1, CFH, IL32, CSF2, MIR146B, MAPK14, INPP5D, TNFSF13B, TIGIT, IL9, SOCS2, HLA-J, GBP1, CD14, CYBB, AKT1, LGALS9, KIR2DL4, IL1R2, MIR26A2,
EPO, ARRB1, CD1C, NCR3, HLA-DRA, EP300, PSMB8, IL5, NCOA1, GATA3, NOD1, CASP8, ULBP2, IGHE, C3, CD2, OPRM1, CCL4, SLC9A1, SPATA2, TNFRSF1B, IL23R, IL21, RARA, STAT1,
NLRC5, IL10RA, IL12RB2, DLL4
